GO term: gonadotropin secretion
Species: Mus musculus
Database: Gene Ontology annotations
Description: The regulated release of a gonadotropin, any hormone that stimulates the gonads, especially follicle-stimulating hormone and luteinizing hormone.
Identifier: GO:0032274
Synonyms: gonadotrophin secretion
Parent terms: is a hormone secretion
Child terms with annotated genes: luteinizing hormone secretion (4); follicle-stimulating hormone secretion (2)
Aspect: biological process
Evidence codes: IEA electronic annotation; ISO sequence orthology

Genes annotated directly (1):
- Niban2 (niban apoptosis regulator 2): involved in, IEA; ISO

Further genes annotated to more specific terms (4):
- Foxd1 (forkhead box D1)
- Tmf1 (TATA element modulatory factor 1)
- Cga (glycoprotein hormones, alpha subunit)
- Tbx3 (T-box 3)
